positive regulation of lateral motor column neuron migration
Rattus norvegicus, Gene Ontology annotations

Any process that activates or increases the frequency, rate or extent of lateral motor column neuron migration.

Identifier: GO:1902078
Synonyms: up regulation of lateral motor column neuron migration; up-regulation of lateral motor column neuron migration; upregulation of lateral motor column neuron migration
Parent terms: is a regulation of lateral motor column neuron migration; is a positive regulation of motor neuron migration
Regulates: positively regulates lateral motor column neuron migration
Aspect: biological process
Evidence codes: ISO sequence orthology

Genes annotated directly (1):
- Reln (reelin): involved in, ISO
